autosomal dominant nonsyndromic deafness
Homo sapiens, Harmonizome dataset DISEASES Text-mining Gene-Disease Association Evidence Scores

A nonsyndromic deafness characterized by an autosomal dominant inheritance mode. (Human Disease Ontology, DOID_0050564)

Set type: disease
Association: gene-disease associations from automated text-mining of biomedical literature
Measurement: association by text-mining

Genes (49):
MYH14, MRPS12, KCNQ4, TECTA, GRHL2, SLC17A8, CEACAM16, CCDC50, TECTB, GJB2, EMILIN2, MYO1A, MRPL12, UBE3B, COCH, PJVK, DIAPH3, CRYM, SLC25A6, GSDME, POU4F3, GJB3, TMC1, ESRRB, OTOF,
ZNF664, RHOA, MIR96, MIR183, SARS1, SIX1, AQP3, FBXO17, TRPV4, DNAJB1, MYO7A, ATP2A2, RDX, UCN, FGF1, GJB6, LIG3, APPL1, FZD10, PDGFRB, GRIA3, C3, PRKN, HSP90AA1
